abnormal sinus arrhythmia
Mus musculus (genes given as human orthologs), Harmonizome dataset MPO Gene-Phenotype Associations

any anomaly in the normal phenomenon of mild acceleration and slowing of the heart rate that occurs during the respiratory cycle (Mammalian Phenotype Ontology, MP_0004122)

Link: http://www.informatics.jax.org/searches/Phat.cgi?id=MP:0004122
Set type: phenotype
Association: gene-phenotype associations from phenotyping studies of knockout mice
Measurement: association by various assays depending on phenotype

Genes (14):
- PRKAR1A (protein kinase cAMP-dependent type I regulatory subunit alpha)
- IGHMBP2 (immunoglobulin mu DNA binding protein 2)
- ADRA1A (adrenoceptor alpha 1A)
- CALCB (calcitonin related polypeptide beta)
- CASQ2 (calsequestrin 2)
- CYP19A1 (cytochrome P450 family 19 subfamily A member 1)
- CACNA1D (calcium voltage-gated channel subunit alpha1 D)
- ANK2 (ankyrin 2)
- TBX5 (T-box transcription factor 5)
- AKAP10 (A-kinase anchoring protein 10)
- IDUA (alpha-L-iduronidase)
- NHLH1 (nescient helix-loop-helix 1)
- LAMA4 (laminin subunit alpha 4)
- TBX3 (T-box transcription factor 3)
